Organism: Xenopus tropicalis
Source: Alliance of Genome Resources disease annotations
Evidence codes: IEA electronic annotation

Associated genes (1):
- pde1c (phosphodiesterase 1C): implicated via orthology, IEA based on PDE1C (Hsa)

Disease: autosomal dominant nonsyndromic deafness 74
An autosomal dominant nonsyndromic deafness that has material basis in heterozygous mutation in the PDE1C gene on chromosome 7p14.3.
Identifier: DOID:0112165
Synonyms: autosomal dominant deafness 74; DFNA74; HEARING LOSS, AUTOSOMAL DOMINANT 74
Parent terms: is a autosomal dominant nonsyndromic deafness
